Organism: Homo sapiens
Source: miEAA, GO Annotations indirect mature

microRNAs (1):
hsa-miR-624-3p

microRNA set: interleukin-20 receptor binding (GO:0045517)
